# FGFR2 ligand binding and activation

Organism: Homo sapiens
Source: Harmonizome dataset Reactome Pathways 2024
Set type: pathway
Association: protein-pathway associations from curated pathways
Measurement: association by literature curation

Genes (20):
- FGF1 (fibroblast growth factor 1)
- FGF10 (fibroblast growth factor 10)
- FGF16 (fibroblast growth factor 16)
- FGF17 (fibroblast growth factor 17)
- FGF18 (fibroblast growth factor 18)
- FGF2 (fibroblast growth factor 2)
- FGF20 (fibroblast growth factor 20)
- FGF22 (fibroblast growth factor 22)
- FGF23 (fibroblast growth factor 23)
- FGF3 (fibroblast growth factor 3)
- FGF4 (fibroblast growth factor 4)
- FGF5 (fibroblast growth factor 5)
- FGF6 (fibroblast growth factor 6)
- FGF7 (fibroblast growth factor 7)
- FGF8 (fibroblast growth factor 8)
- FGF9 (fibroblast growth factor 9)
- FGFBP1 (fibroblast growth factor binding protein 1)
- FGFBP2 (fibroblast growth factor binding protein 2)
- FGFBP3 (fibroblast growth factor binding protein 3)
- FGFR2 (fibroblast growth factor receptor 2)

Link: https://reactome.org/PathwayBrowser/#/R-HSA-190241
